Organism: Mus musculus
Source: Enrichr library Allen Brain Atlas
Set type: genes expressed above or below the brain average in a brain structure
Resource: http://www.brain-map.org/

Up-regulated or higher (301):
Gng5, Cuzd1, Postn, Serpini2, Ascl1, Spag16, Dynlt4, Efs, Tap2, Shisa6, Cdhr1, Prkg2, Srd5a2, Uts2, Limd1, Rhpn1, Necab1, Ing2, Usp18, Fam53c, Nkd1, Tgfb2, Nmral1, Cab39l, Necab2,
Coq4, Cib1, ZNF205, Fgfbp1, C9ORF135, Ubxn10, Efna4, Ptpn6, Slc10a2, Lrrc18, F5, Akap7, Aldh4a1, F13a1, Arvcf, Dynlrb2, CLEC18B, Idh2, Ctss, Carf, Cmtm7, Neurl2, Mak, Shc1, Prlr,
Trpm3, Cfap100, Zic2, Cul4b, P2rx1, Glp1r, Vim, Lzts1, Sulf2, Grin2d, Tekt1, Mycbpap, Scarf1, Nkain4, Odad1, Slc2a1, Ttc21a, Crb1, Cpt1a, Nab1, Ntf3, Igdcc3, Zic1, C2ORF72, Vit,
Fxyd1, Chd1, Fzd7, Pnma5, Ccdc146, C3, Cnmd, Plce1, Opalin, Met, Gpr153, Tmem131l, Wdr55, Chst2, Mgmt, Mnx1, Ano1, Id4, Tmem212, Ooep, Hdx, Bahcc1, Nsun7, Pgap1, Fzd4,
Gabrg3, Fads2, Rbp1, C1ORF115, Man1a, Pbxip1, Galnt2, ADH1C, Col9a3, Vcam1, Kcnmb1, Lrrc23, Ddr1, Gbx2, Arpc5, Traf3ip2, Raver1, Il15ra, Magel2, Syt10, Mcub, Naaa, Ak7, Grk5, Spef1,
Nlrc5, Ttc12, Nid2, Crhr2, Meig1, Klhl38, Cacna1g, Cyth2, Cd9, Rassf9, Gnai3, Gja1, Snx24, Gp9, Clec4a2, Clic4, Kcnk7, Sema5a, Tmem67, Hunk, Lrrc36, Eomes, Fut7, Cxcl5, Oprm1,
Enkur, Uhrf2, Gpx1, Cldn1, Insrr, Kctd12, Smurf2, C17ORF75, Stag2, Trem2, Fank1, Htr2b, Frmpd4, Gstm2, Ssh1, Sp8, Agbl2, Mylk, Lrguk, Itgb5, ZNF595, C20ORF96, Eno4, Eml3, Xkr9,
Mzf1, Ttr, Epha3, Tcn2, Glb1l2, Krtdap, Gpx2, Col1a2, Atxn1, Kcnj13, Rnase4, Fam185a, Gstk1, Ebf2, Ca9, Mr1, Btg1, Arhgef40, Cep70, Odf1, Cacng5, C1ORF192, Dok2, Cd38, Hc,
Ano2, Tprkb, Cfap65, Ptpn13, Myo5b, Tm4sf20, Adhfe1, Fam151b, Rnft1, Syt6, Ctps1, Smarca4, Gsx1, Kif6, Rerg, Pgls, Acaa2, Nrp2, Acacb, Lrrc46, Eci1, Folr1, Or52h1, Bfsp2, Grtp1,
Col18a1, Aqp1, Mlf1, Znrf4, Chst10, Ttll8, Foxj1, Hey1, Lpar6, Col9a1, Aass, Parp4, Ribc2, Kif9, Fanci, Avpr1a, Ripor2, Srebf1, Pgpep1, C17ORF97, Pltp, Apold1, Fbxl13, Pnp, Tspan4,
Chpt1, Ezr, Myo10, Capsl, Fam149a, Igfbp2, Dock7, Saxo4, Cxcr4, Tspan33, Palmd, Cenpn, Ccdc78, Thbs2, Zfp521, Lsamp, Sox2, Itgb2, Pias3, Lpar1, C6ORF165, Musk, Ccr10, Ptpdc1, Gabrg1,
Lfng, Trpc4, Adgrd1, C1ORF189, Chrna9, Ebf3, Gpr88, Drc11, Slc31a1, Zdhhc7, Serinc5, Tsnaxip1, Spata18, Emx2, Odad2, C2ORF40, Nek11, Atp11a, Kctd6, Rnh1, Mapk15, Morc1, Gys2, Cdhr4, C1qtnf3,
Pus10

Down-regulated or lower (300):
Cdh23, Rab9b, Csrnp1, Prelid3a, Rnd1, Fbxo31, Pcdhb12, Anapc1, Tmem128, Ush2a, Kcnab3, Rorc, Rtn2, Tmprss5, Adcy3, Mad2l1, ZNF606, Ubac1, Obi1, Stxbp1, Tra2a, Slc35h1, Rnf112, Rfesd, Lsm4,
Gpatch3, Lysmd2, Tti2, Epm2a, Cops9, Hoxa9, Ccdc159, Rap1gap2, Taf12, Wars2, Tcerg1, Psmf1, Galnt11, Ube2v1, Herc2, Moap1, Pgap4, CXORF21, Rbks, Sap30l, Ripk1, Rgp1, Stk38l, Tmem134, Kcnn1,
Uap1, Zfp106, Kcnc4, Nck1, Mst1r, Greb1, Fshb, Shkbp1, Def6, Abcb9, Usp8, Pgap6, Pgbd1, Atpaf2, Stx1b, Twf1, Pxn, Skic3, Rnf5, Phospho1, Sgcz, Scgb1a1, Kcna3, Tbl3, Msl1,
Hdhd2, Ube3d, Cdhr5, Tex2, Hs3st3a1, Septin9, Gatad2a, Rbm38, Szt2, Pom121l2, Mrpl45, Nfs1, Igsf10, Bfar, Arsa, C19ORF40, Acap1, Cdcp1, Kash5, Slc39a8, Vwa5b2, Hps6, Hormad2, Washc4, Bola3,
Commd2, Gpr61, Tmod1, Fech, Ofd1, Kctd18, Sun2, Denr, Zfand1, Sirt5, Ei24, Yju2b, Mef2b, Zfp112, Mrpl12, Gins4, Mpl, Prrg2, Asgr1, Magi3, Lnx1, Sftpd, Svip, Pphln1, Bach1,
Fam168b, Mapk3, Mtf1, Jrk, Scmh1, Or4b1, Slc24a2, Dcaf17, Dnmbp, Bpifb1, Mrgprx1, Robo2, Akap3, Zfp638, Thbs1, Mrps18b, Alkbh2, Klhl18, Ms4a5, Numa1, Cog8, Kif7, Slc6a15, Napsa, Aimp1,
Npffr2, Romo1, Sfmbt2, Dnm3, Sec31a, Sirt6, Marchf2, Mast4, Dcps, Mastl, St6galnac1, C17ORF59, Prmt7, Kin, Guca2a, C9ORF16, Tmem139, Nudt9, Dcun1d3, Txnrd1, Acsl6, Fbxw5, Tyw3, Txnl4a, Zfp217,
C9ORF156, Samd4, Ubap1, Ndufaf2, Uck2, Atp8b3, Rigi, C16ORF86, Slc7a14, Rara, Spp2, Kif17, C1ORF100, Dmgdh, Slitrk5, Trim24, Dbf4, Tnk2, Gls2, Cckar, Syt5, Slc25a47, Hoga1, Mrpl20, Vegfb,
Ndufa2, Mgst3, Sdr39u1, Ubr4, Nutf2, Tmem151b, Tnnt3, Slc2a3, Oxnad1, Mrpl51, Lin28a, Lrrc49, Coq5, Shroom2, Ighmbp2, Gripap1, Stk35, Sox21, Usp20, Nop53, Col19a1, Gdf7, Nvl, Ubash3b, Slc25a30,
Sclt1, Acp3, Zbp1, Tmco6, Cimap1d, Klc2, Reep1, Sdhd, St8sia1, Dnajb4, Pdk3, Syn3, Wnt1, Spire2, Stub1, Kif26b, Rrp9, Pofut1, Ccdc8, Cndp2, Zfp512, Crebl2, Naa10, Ypel5, Ica1,
Mapk9, Gtf2f2, Trnau1ap, Cpn2, Mrgprx2, Htr7, Ralbp1, Tmie, Oxsm, Slc36a4, Cntnap4, Fam47c, Mypn, Abcc10, Gpr68, Evpl, Mab21l2, C16ORF72, Vamp1, Abhd16a, Slc25a25, Chrna7, Atpaf1, Ndufa8, Dele1,
Tbxas1, Uts2r, Dhcr7, Epha2, Vma12, Phtf1, Gng3, Eed, Hmox2, Usp32, Lypd6b, Smcr8, Asb13, Obscn, Or52l1, Slc12a3, Rfx7, Guca2b, Chodl, Sh2d3c, Ciapin1, Mrpl22, Plk1, Spz1, Ssbp2

Gene list: triangular septal nucleus
